Gene list: Interferon regulatory factor 3-interferon regulatory factor 7 complex
Species: Homo sapiens
Database: Harmonizome dataset COMPARTMENTS Text-mining Protein Localization Evidence Scores 2025
Description: An interferon regulatory factor complex that consists of a heterodimer of interferon regulatory factor 3 and interferon regulatory factor 7. (Gene Ontology, GO_0097075)
Link: http://amigo.geneontology.org/amigo/term/GO:0097075
Set type: cellular component
Association: protein-cellular component associations from automated text-mining of biomedical literature
Measurement: association by text-mining

Genes (117):
- IRF7 (interferon regulatory factor 7)
- MAP3K8 (mitogen-activated protein kinase kinase kinase 8)
- IRF3 (interferon regulatory factor 3)
- TBKBP1 (TBK1 binding protein 1)
- UBE2E1 (ubiquitin conjugating enzyme E2 E1)
- PPM1B (protein phosphatase, Mg2+/Mn2+ dependent 1B)
- EIF4E2 (eukaryotic translation initiation factor 4E family member 2)
- SP100 (SP100 nuclear body protein)
- IFIT1 (interferon induced protein with tetratricopeptide repeats 1)
- CHMP5 (charged multivesicular body protein 5)
- RNF182 (ring finger protein 182)
- RIGI (RNA sensor RIG-I)
- IFIT2 (interferon induced protein with tetratricopeptide repeats 2)
- RNF166 (ring finger protein 166)
- ISG15 (ISG15 ubiquitin like modifier)
- IFNB1 (interferon beta 1)
- IFIT3 (interferon induced protein with tetratricopeptide repeats 3)
- UBE2N (ubiquitin conjugating enzyme E2 N)
- LIMD2 (LIM domain containing 2)
- IFIH1 (interferon induced with helicase C domain 1)
- TANK (TRAF family member associated NFKB activator)
- ZCCHC3 (zinc finger CCHC-type containing 3)
- SCIMP (SLP adaptor and CSK interacting membrane protein)
- MKRN2 (makorin ring finger protein 2)
- RNF170 (ring finger protein 170)
- PML (PML nuclear body scaffold)
- TP63 (tumor protein p63)
- GBP6 (guanylate binding protein family member 6)
- TLR7 (toll like receptor 7)
- WDFY1 (WD repeat and FYVE domain containing 1)
- TRIM25 (tripartite motif containing 25)
- IQGAP1 (IQ motif containing GTPase activating protein 1)
- MEX3B (mex-3 RNA binding family member B)
- RNF128 (ring finger protein 128)
- DUSP14 (dual specificity phosphatase 14)
- TRIM26 (tripartite motif containing 26)
- TLR1 (toll like receptor 1)
- FLNB (filamin B)
- TRMT6 (tRNA methyltransferase 6 non-catalytic subunit)
- OTUD1 (OTU deubiquitinase 1)
- TLR8 (toll like receptor 8)
- TRIM23 (tripartite motif containing 23)
- SP140 (SP140 nuclear body protein)
- ATL1 (atlastin GTPase 1)
- NLRP10 (NLR family pyrin domain containing 10)
- IKBKE (inhibitor of nuclear factor kappa B kinase subunit epsilon)
- TRIM38 (tripartite motif containing 38)
- PLCG1 (phospholipase C gamma 1)
- SRFBP1 (serum response factor binding protein 1)
- TRAF1 (TNF receptor associated factor 1)
- TRAF3 (TNF receptor associated factor 3)
- OTUD5 (OTU deubiquitinase 5)
- TRAF7 (TNF receptor associated factor 7)
- IFNA1 (interferon alpha 1)
- PSMB2 (proteasome 20S subunit beta 2)
- SOAT2 (sterol O-acyltransferase 2)
- LRR1 (leucine rich repeat protein 1)
- PDLIM2 (PDZ and LIM domain 2)
- RARA (retinoic acid receptor alpha)
- MX1 (MX dynamin like GTPase 1)
- TLR3 (toll like receptor 3)
- TBK1 (TANK binding kinase 1)
- IFNAR2 (interferon alpha and beta receptor subunit 2)
- H2AC1 (H2A clustered histone 1)
- PSMB1 (proteasome 20S subunit beta 1)
- IFITM3 (interferon induced transmembrane protein 3)
- TRIM3 (tripartite motif containing 3)
- STAT1 (signal transducer and activator of transcription 1)
- TRIM29 (tripartite motif containing 29)
- UBA7 (ubiquitin like modifier activating enzyme 7)
- USP19 (ubiquitin specific peptidase 19)
- POLA1 (DNA polymerase alpha 1, catalytic subunit)
- E2F8 (E2F transcription factor 8)
- TRIM27 (tripartite motif containing 27)
- PSME2 (proteasome activator subunit 2)
- CDC6 (cell division cycle 6)
- IRF9 (interferon regulatory factor 9)
- CDCA5 (cell division cycle associated 5)
- CCNE1 (cyclin E1)
- MKNK1 (MAPK interacting serine/threonine kinase 1)
- RBCK1 (RANBP2-type and C3HC4-type zinc finger containing 1)
- MAPRE2 (microtubule associated protein RP/EB family member 2)
- IFNE (interferon epsilon)
- WWP2 (WW domain containing E3 ubiquitin protein ligase 2)
- IFNK (interferon kappa)
- JAK1 (Janus kinase 1)
- DHX36 (DEAH-box helicase 36)
- GBP5 (guanylate binding protein 5)
- E2F7 (E2F transcription factor 7)
- USP2 (ubiquitin specific peptidase 2)
- DDX1 (DEAD-box helicase 1)
- PRKN (parkin RBR E3 ubiquitin protein ligase)
- TSG101 (tumor susceptibility 101)
- EIF2AK2 (eukaryotic translation initiation factor 2 alpha kinase 2)
- IFI44 (interferon induced protein 44)
- ISG20 (interferon stimulated exonuclease gene 20)
- DDX56 (DEAD-box helicase 56)
- CTTNBP2 (cortactin binding protein 2)
- TAB3 (TGF-beta activated kinase 1 (MAP3K7) binding protein 3)
- TRIM8 (tripartite motif containing 8)
- DHCR24 (24-dehydrocholesterol reductase)
- MYD88 (MYD88 innate immune signal transduction adaptor)
- GBP2 (guanylate binding protein 2)
- OASL (2'-5'-oligoadenylate synthetase like)
- SCD5 (stearoyl-CoA desaturase 5)
- LYN (LYN proto-oncogene, Src family tyrosine kinase)
- TLR2 (toll like receptor 2)
- TRIM31 (tripartite motif containing 31)
- CASP7 (caspase 7)
- TICAM1 (TIR domain containing adaptor molecule 1)
- CXCL2 (C-X-C motif chemokine ligand 2)
- BCL11B (BCL11 transcription factor B)
- UNC93B1 (unc-93B1 regulator of TLR signaling)
- OAS3 (2'-5'-oligoadenylate synthetase 3)
- USP18 (ubiquitin specific peptidase 18)
- GADD45G (growth arrest and DNA damage inducible gamma)
- KIF20A (kinesin family member 20A)
